hyaline inclusion
Homo sapiens, Harmonizome dataset COMPARTMENTS Text-mining Protein Localization Evidence Scores

A glass-like, pale intracellular inclusion. (Gene Ontology, GO_0097412)

Set type: cellular component
Association: protein-cellular component associations from automated text-mining of biomedical literature
Measurement: association by text-mining

Genes (36):
SOD2, FBXO8, RNF19A, MYOT, SLC5A5, ATXN3, CYGB, ATXN2, TFG, PPP1R12A, OPTN, FLNA, BAG3, TP53INP1, KRT15, CRYAB, KRT14, KRT16, SPAST, HTRA2, FLNC, LDB3, SMARCB1, ENO2, HGS,
NF2, PMEL, EWSR1, NDUFB11, TBP, CST3, KITLG, PTPRC, CREBBP, TAP1, WT1
